# ZNF140 (zinc finger protein 140)

Organism: Homo sapiens
Source: ChEA3 tissue library, breast
Content: genes co-expressed with the factor in samples of this tissue

Co-expressed genes (300):
ZNF84, ZNF12, BRWD1, ZNF627, INPP4B, ZBTB6, ZFP62, RBAK, MIER3, ZMYM2, DDX6, PPP6R3, ZNF443, CCNT2, EPB41L5, ZC3H11A, ZNF510, KDM5B, NUDT12, ZBTB1, RBM12B, MAP4K3, ZNF572, SPOPL, PLEKHF2,
TAF7, SIKE1, WDR5B, SUCO, ZNF518A, MON2, GNA13, ZBTB26, DHX40, ZNF24, SETX, ZNF254, MED13, ATR, ZNF322, ARHGAP12, ZNF823, SF3B1, ZNF680, ZBTB41, BAGE2, TBK1, SUDS3, SP3, VPS45,
GPHRB, ERI2, DMRTA1, ERCC6L2, FAM106DP, SCAF8, UBE4A, MARCHF7, TIMM9P2, SPICE1, RPS6KB1, PRELID3B, TRIQK, SLC35A1, RNF13, PCMTD2, CMTR2, SEMA3C, SCYL2, CHD6, ZFYVE16, APPBP2, KMT5B, DNAJB14, ZNF260,
TLK2, ATAD2B, ZMYND11, TOP2B, INTS2, PPP1R15B, NRIP1, SPTSSB, ZNF138, CAND1, C3orf38, SCAMP1, ZNF75D, ATG2B, HEATR5B, BCLAF1, ACAP2, TADA1, RANBP17, SNX4, CCNT1, DCP2, RNF139, ZFP1, ZNF845,
WAPL, GRHL2, ARID2, RRN3, ZNF564, SOCS4, PGGT1B, CREBZF, COG3, MAP10, PRKAR1A, DMXL2, CLTC, ZBTB33, ZNF664, MYEF2, PDS5B, SEC22B, ATMIN, ZNF33B, ZNF736, PARG, SLC25A24, VPS8, DICER1,
CSDE1, PDIK1L, SENP6, EXOC6, MATR3, KLHL12, CRNKL1, USP15, RP3-382I10.7, NEBL, HECTD1, NRAS, B3GALNT1, COIL, ZNF223, NBN, AP1G1, ZSCAN32, ZNF433, GAPVD1, ZBED6, DPY19L4, MCM9, MB21D2, SNX14,
ZNF14, SLC9A2, KANSL2, MBTD1, MREG, GPBP1, RP11-556O9.4, DMXL1, STAG1, ZNF217, TSTD2, BIRC6, TMEM260, RMP64, TIGD7, DOP1A, ABCA5, COP1, CDYL2, LRRC1, ZNF148, HAPSTR1, STAM2, RABGAP1, HTR1E,
SLF2, ZNF33A, SNX13, ATP9A, TPTE, RAB22A, NBEA, USP37, PRPF3, STRBP, HMGN1, UBA5, RP13-359K18.1, ZNF410, ANKRD46, SETDB1, TRIM37, CCSER1, LARP4, MGA, ZBTB11, CPSF6, OTUD6B, ZNF614, ZNF146,
SLC25A36, EPHA4, HEATR6, NEK11, DDX42, EIF4B, BCAS2, THADA, ANAPC4, ZNF624, ZDHHC21, FNIP1, AFTPH, SMG8, ZNF761, HLTF, ZNF654, PLCG2, RANBP2, VMP1, RC3H2, VANGL1, DCUN1D1, ZDHHC20, TAF9B,
OR8D1, HNRNPH2, CEP350, PPM1A, POLI, MAP3K7, RP11-15E18.5, ZNF263, UBR3, NMD3, ARL5B, AGGF1, MAP3K2, TOGARAM1, ZBTB37, SLC38A1, NRCAM, RBM45, ATP6V1G1, HENMT1, ANKRD18EP, SYTL2, ARFIP1, LRRC37A16P, TRIM60P18,
RALGAPA1, DNAJC13, RPE, ASAH2B, EXOC1, FBXO21, KIAA0232, LRBA, FAM199X, MAP3K1, TRPM7, DCUN1D4, HACD3, CCDC117, PRICKLE2, ZNF287, ALG10, CPNE3, LTN1, TASP1, TDRD5, ZNF227, ZNF252P, TENT2, RP11-479I16.2,
SYTL5, ZNF594, SMIM14, ZNF420, PRPF39, SLC35F5, CCDC47, LMBRD2, ZFP90, ZNF484, C1GALT1P1, CREB1, USP32, GOLGA5, IDE, R3HCC1L, TASOR2, SH3YL1, PPP1R2, CEP192, PIK3R4, SIX4, ALMS1, SLC39A9, SBNO1
